Organism: Homo sapiens
Source: Harmonizome dataset Pathway Commons Protein-Protein Interactions
Set type: interacting protein
Association: protein-protein associations from low-throughput or high-throughput protein-protein interaction data
Measurement: association by data aggregation

Genes (3):
COPS6, RAPSN, UBC

Gene list: CHRNB1
cholinergic receptor, nicotinic, beta 1 (muscle). The muscle acetylcholine receptor is composed of five subunits: two alpha subunits and one beta, one gamma, and one delta subunit. This gene encodes the beta subunit of the acetylcholine receptor. The acetylcholine receptor changes conformation upon acetylcholine binding leading to the opening of an ion-conducting channel across the plasma membrane. Mutations in this gene are associated with slow-channel congenital myasthenic syndrome. [provided by RefSeq, Jul 2008] (NCBI Entrez Gene Database, 1140)
Link: http://www.ncbi.nlm.nih.gov/gene/1140
